Acidianus filamentous virus 1 (isolate Yellowstone): curated Gene Ontology annotations
Source: UniProt-GOA
Evidence codes: IDA direct assay

DNA binding (molecular function, GO:0003677)
- ORF140 (Major capsid protein 1): enables, IDA PMID:19934032
- ORF132 (Major capsid protein 2): enables, IDA PMID:19934032

helical viral capsid (cellular component, GO:0019029)
- ORF140: located in, IDA PMID:19934032
- ORF132: located in, IDA PMID:19934032
